Organism: Arabidopsis thaliana
Source: Gene Ontology annotations
Aspect: biological process
Further genes annotated only to more specific terms: 447
Evidence codes: IEA electronic annotation

Genes annotated directly: involved in, IEA (4):
- UGT74F1 (UDP-glycosyltransferase 74 F1)
- AT1G05675 (UDP-Glycosyltransferase superfamily protein)
- UGT74E2 (Uridine diphosphate glycosyltransferase 74E2)
- UGT74F2 (UDP-glucosyltransferase 74F2)

GO term: monocarboxylic acid metabolic process
The chemical reactions and pathways involving monocarboxylic acids, any organic acid containing one carboxyl (COOH) group or anion (COO-).
Identifier: GO:0032787
Synonyms: monocarboxylate metabolic process; monocarboxylic acid metabolism
Parent terms: is a carboxylic acid metabolic process
Child terms with annotated genes: acetate metabolic process (2); lactate metabolic process (2); pyruvate metabolic process (71); fatty acid metabolic process (281); biotin metabolic process (4); abscisic acid metabolic process (28); salicylic acid metabolic process (34); cinnamic acid metabolic process (6); pantothenate metabolic process (4); formate metabolic process (1); benzoate metabolic process (3); 2,4-dichlorophenoxyacetic acid metabolic process (1); shikimate metabolic process (4); ferulate metabolic process (3); D-galacturonate metabolic process (1); glyoxylate metabolic process (6); monocarboxylic acid catabolic process (60); monocarboxylic acid biosynthetic process (203); indolebutyric acid metabolic process (6); nicotinate metabolic process (4)
